Organism: Homo sapiens
Source: DisGeNET, all sources
Class: Neoplastic Process

Score 0.3 or more (3):
- NF1 (neurofibromin 1)
- SPRED1 (sprouty related EVH1 domain containing 1)
- NF2 (NF2, moesin-ezrin-radixin like (MERLIN) tumor suppressor)

Score 0.1 to 0.3 (9):
- BRAF (B-Raf proto-oncogene, serine/threonine kinase)
- CDKN2A (cyclin dependent kinase inhibitor 2A)
- KIT (KIT proto-oncogene, receptor tyrosine kinase)
- PDGFRA (platelet derived growth factor receptor alpha)
- PTPN11 (protein tyrosine phosphatase non-receptor type 11)
- RASA1 (RAS p21 protein activator 1)
- RET (ret proto-oncogene)
- TP53 (tumor protein p53)
- RGS6 (regulator of G protein signaling 6)

Score below 0.1, mostly text-mined (299):
MRC1, SDHD, EGFR, HRAS, PIK3CA, MAP2K7, SDHB, VHL, MTOR, PTEN, SUZ12, GH1, MLH1, SMUG1, APRT, ERBB2, EVI2A, MSH6, KRAS, MFAP1, NRAS, PAK1, PIK3CB, PIK3CD, PIK3CG,
ALK, BLVRB, DPYSL2, EPHB2, GFAP, IDH1, MSH2, NGFR, OMG, MAPK1, S100B, CXCL12, THRA, ATRX, CCND1, BTF3P11, RUNX1, CD38, EGF, HGF, HOXB@, HOXB1, HOXB2, HOXB3, HOXB4,
HOXB5, HOXB6, HOXB7, HOXB8, HOXB9, MDK, NGF, TNFRSF11B, PMS2, S100A1, SPP1, VCP, APOBEC1, ATM, BCL2, BMP2, BRCA1, BRCA2, CDC42, CRYBA1, CTNNB1, EPAS1, EVI2B, FGFR1, HSF1,
HTC2, IDH2, MEN1, KITLG, MPZ, NFIC, NFIX, NME1, PGR, CCL5, SDHC, SMARCB1, SOX9, SST, STAT3, TGFB1, TNF, TPT1, CXCR4, EED, RNMT, SGSM3, CD274, PACC1, UTP6,
LRRC37B, CDKN2B-AS1, H3P10, ASIC2, ADCY8, ADM, AKT1, AMPD1, ANPEP, BIRC5, APOB, APP, SHROOM2, AR, BMPR1A, CALM1, CALM2, CALM3, CAMP, CD14, CD19, CDK4, CDKN1B, CEBPD, CEL,
CFTR, CGA, CRABP2, CREB1, CSF3, DACH1, DIAPH2, SARDH, DUSP1, DUSP6, EIF4EBP1, ELK3, ENO2, EPHB1, ERBB4, EREG, ESR1, ETV5, FAP, FH, FOXG1, FMR1, FN1, FOLH1, G6PD,
GC, GDNF, GHR, GHSR, GLI1, GNA12, GNRH1, GRN, GSTP1, TNC, IGF1R, CCN1, CXCL10, JAK2, LBR, LIF, MXD1, SMAD1, SMAD4, MAF, MAGEB2, MATN2, MCAM, MDM2, MGMT,
MMP13, MYH2, NFIA, NFIB, CCN3, NTRK3, SERPINE1, PAX6, PAX7, PGD, PGF, PKD1, PLG, SERPINF2, PMP22, PNMT, POMC, PTPA, PRKAR1A, MAPK3, MAPK8, PTCH1, PTN, PTPRC, RAF1,
RASA2, RHEB, RPS6KA1, RPS6KB1, RYR1, SCN5A, SH3BP2, SKI, SLC6A2, SLC6A4, SMARCA2, SMS, SORD, SOS1, SOX10, SRY, AURKA, TBX1, CNTN2, TCP1, TERT, TFPI, TG, THY1, TIA1,
TIAL1, TNXB, TOP1, TOP2A, TSC2, TTN, TYK2, USF1, VARS1, VDR, VEGFB, ZMYM2, FGF23, KMT2D, PICALM, IKBKG, HSD17B6, IQGAP1, CCN5, PROM1, WASF1, LRRC37A, SNAP91, OLIG2, SPRY1,
IRAG1, CITED2, CIB1, CELF1, ALDH1L1, METAP2, IMMT, SDS, TLK2, RASSF1, ZHX2, CIC, PRPF31, CNNM4, HIPK2, BCL11A, LRRC37A4P, CRTAC1, FBXW7, ADAP2, CHPT1, KIR2DL5A, RPTOR, KIAA1549, RNF213,
LSM2, KMT2C, TBL1XR1, ATAD5, DHDDS, RNF135, FHDC1, DNER, ESCO1, NMS, RSS, THSD7A, HSR, LRRC37A3, MEX3D, MIR10B, MIR125A, MIR204, NF1P2, LRRC37A2, KIR2DL5B, MIR641, DUX4, NF1P1

Disease: Neurofibromatosis 1
UMLS: C0027831
